Transcription factor: TBPL1 (TATA-box binding protein like 1)
Species: Homo sapiens
Database: ChEA3 tissue library, breast
Content: genes co-expressed with the factor in samples of this tissue

Co-expressed genes (300):
PIP4P2, NT5C3A, CLEC1B, CCT6A2P, RGS10, CGRRF1, MPIG6B, LY6G6F, ACRBP, NFE2, RGS18, GATA1, CMTM5, ALOX12, TREML1, PTCRA, XK, CFAP161, SNCA, KIF2A, GRAP2, LIMS1, P2RX1, PF4, GFI1B,
DAPP1, RP3-370M22.8, MPP1, SH3BGRL2, EFHC2, PPBP, RP11-1180F24.1, CARD16, TM6SF1, SCFD2, RAB37, NAT8B, SSX2IP, CXCR2P1, AL078584.1, GNG11, HBQ1, BEND2, BIN2, PTP4A2P2, AC007906.1, HEMGN, AC093616.4, TUBB1, P2RY12,
PIP4K2A, ACCSL, PPBPP2, SELP, LY6G6D, LYPLAL1, SNAP23, SPX, RAB4A, GP1BA, CCDC175, XXBAC-BPG32J3.20, MLH3, GLYATL1P1, ASS1P1, ENKUR, TNFSF4, RAB33A, GP9, GUCY1B1, HACD4, TMEM140, TLK1, LGALSL, PTGS1,
NRGN, GP6, PF4V1, MORC1, ZNF271P, F13A1, RP11-142C4.5, GLYATL1P2, RRM2P3, ANKDD1B, RP11-578F21.9, SLFN14, LSMEM1, TAL1, DAMA-236L13.19, SAXO6, TRIM40, TZMP1, FRMD3, OR2B6, TRPC2, OST4, ANKRD55, ELOVL7, RUFY1,
CAVIN2, SUCNR1, SKAP2, MEIS1, CMTM2, ARMC3, OR2B2, PXT1, FAM81B, NT5M, MFSD2B, MAP3K7CL, AC006116.27, SCGB1C1, GNG8, SMIM5, MTRNR2L7, TTC33, MPL, BANK1, MED12L, RSU1, AQP10, NPPA, NCOA4,
ZMYND12, ZNF438, ARHGAP18, PKHD1L1, CABP5, AGBL5, RGS6, WHAMMP2, STMP1, DNM3, DDX11L10, KIF28P, CTD-3214H19.16, PLEKHA8P1, RFESD, ITGB3, SLC9A9, RP11-550F7.1, FKBP1B, DDX11L9, MAX, GSTA6P, H2AC6, MARCHF2, CNST,
CCT6A3P, TBXAS1, CAMTA1, TXNL4B, PAIP2, DDX11L2, PGRMC1, PDE6H, NCBP2L, VN1R110P, E2F6P4, SCGB1C2, CKLF-CMTM1, SMOX, LIMS3, DCLRE1A, RP11-142C4.4, CRBN, TRIM58, MCEMP1, ERLN, GP5, NDUFA6, PCNP, MTRF1L,
DIMT1, GET1, TRBV28, SPANXN4, PRIMPOL, MFSD1, TRBV5-4, TRBV7-5, NDUFAF4, RP11-798K23.5, GGTA1P, H1-6, GNAZ, NIPSNAP3B, H3C10, TSPAN2, RIOK3, PPP1R2P1, SWI5, MMRN1, MFAP3L, PSTPIP2, CPNE5, PRUNE1, PGBD4P1,
RP5-1055C14.6, NEXN, XPNPEP1, EGF, GCSAML, FTH1P11, GMPR, CLEC12A, NT5C3AP1, RP11-578C11.2, ARL15, PLAAT1, CETN4P, TSPAN33, CTD-3092A11.3, ICAM2, ATL1, EIF1B, CETP, RCHY1, RBX1, MAGOHB, TP53TG3D, RPL23AP49, NXT2,
PCGF5, ADGRE1, DYNLT5, MAPRE2, SH3BGRL3, STON2, PRTFDC1, BEX3, GABARAPL2, ARMC8, SVIP, FTH1P20, ABCC4, RSPH14, RAP1B, RNF212B, RD3L, PADI4, LY6G6E, IL7, BBOF1, SVBP, CATSPER1, FAM30B, SLA2,
PRR29, H3P16, P2RY1, TRAPPC3L, ZFAND1, UIMC1, RAP2B, RP11-206L10.8, OSTF1, PDCD10, B2M, NPL, H2BC16P, LPAR5, VSIG2, THEM5, RARRES2P4, EMC3, LEPROT, MTHFD2L, CCL5, TLR5, HTR2A, PLEK, SUSD1,
DOK2, C11orf21, RP13-512J5.1, PLA2G12A, PCYT1B, SMPD4P1, RP11-719K4.7, GAS2, HEXIM2, TMEM50A, CD244, ISCA1, SLC35D3, ARL6IP5, BET1, CD226, HGD, MMD, RARRES2P1, AKAP19, VEPH1, AC006116.22, MYCT1, YPEL5, DCK
